mesenchyme development
Rattus norvegicus, Gene Ontology annotations

The process whose specific outcome is the progression of a mesenchymal tissue over time, from its formation to the mature structure. A mesenchymal tissue is made up of loosely packed stellate cells.

Identifier: GO:0060485
Synonyms: mesenchymal development
Parent terms: is a tissue development; is a animal gross anatomical part developmental process; part of animal organ development
Child terms with annotated genes: endocardial cushion development (50); proepicardium development (2); septum transversum development (2); paraxial mesoderm development (24); lateral mesoderm development (12); mesenchymal cell differentiation (161); lung-associated mesenchyme development (11); sclerotome development (4); kidney mesenchyme development (13); mesenchyme morphogenesis (56)
Aspect: biological process
Evidence codes: IEA electronic annotation; ISO sequence orthology

Genes annotated directly (3):
- Bmp7 (bone morphogenetic protein 7): involved in, IEA; ISO
- Yap1 (Yes1 associated transcriptional regulator): involved in, IEA
- Wwtr1 (WW domain containing transcription regulator 1): involved in, IEA

Genes annotated directly: involved in, ISO (4):
Bmp2, Prickle1, Sox4, Tead2

Genes annotated directly: acts upstream of or within, ISO (4):
Bnc2, Ext1, Hand1, Hand2

Further genes annotated to more specific terms (216):
Acta1, Acta2, Actc1, Actg2, Acvr1, Acvrl1, Adam15, Adamts5, Akna, Aldh1a2, Alx1, Amer1, Ankrd11, Aplnr, Arb2a, Asz1, Bcl2, Bmp4, Bmp5, Bmpr1a, Bmpr2, Cdc42, Cdh2, Cfl1, Chrd,
Cited2, Coro1c, Cplane2, Ctnnb1, Cul7, Cyp26a1, Cyp26c1, Dchs1, Ddx17, Ddx5, Dicer1, Dlg5, Dll3, Dppa2, Dppa4, Edn1, Edn3, Ednra, Ednrb, Efna1, Efnb1, Eng, Eomes, Epb41l5, Erbb3,
Erbb4, Exoc4, Fgf10, Fgf19, Fgf8, Fgf9, Fgfr1, Fgfr2, Flna, Fn1, Folr1, Foxc1, Foxc2, Foxd1, Foxf1, Frzb, Gata4, Gata5, Gbx2, Gdnf, Gfap, Gsc, Gsk3b, Has2, Hes1,
Hey1, Hey2, Heyl, Hif1a, Hmga2, Hnf1a, Hnrnpab, Hoxa5, Htr2b, Htt, Isl1, Jag1, Kbtbd8, Kitlg, Klhl12, Lama5, Lef1, Loxl2, Loxl3, Lrp6, Mapk1, Mapk3, Mdm2, Mdm4, Mef2c,
Meox1, Mesp1, Mir21, Mir222, Mir326, Msx1, Msx2, Ncam1, Nckap1, Nedd4, Nfatc1, Nkx2-5, Nodal, Nog, Nolc1, Nos3, Notch1, Notch4, Nrp1, Nrp2, Nrtn, Nup133, Olfm1, Osr1, Otud5,
Ovol2, Pax1, Pax2, Pax3, Pax6, Pdcd4, Pdcd6, Pdgfrb, Pef1, Phactr4, Phox2b, Pitx2, Plaur, Poglut1, Polr1b, Ptk7, Radil, Ranbp3l, Rbm24, Rbpj, Rdh10, Ret, Rflnb, Robo1, Robo2,
Rock1, Rock2, Rtn4, Sack1d, Scx, Sema3a, Sema3c, Sema3d, Sema3f, Sfrp1, Sfrp2, Shh, Six1, Six2, Six4, Slc39a10, Slc39a6, Smad2, Smad3, Smad4, Smo, Snai1, Snai2, Sox10, Sox8,
Sox9, Sp6, Spry1, Taf10, Tasor, Tbx1, Tbx2, Tbx20, Tbx3, Tbx5, Tcf15, Tcf21, Tcof1, Tead1, Tfap2a, Tgfb1, Tgfb2, Tgfbr1, Tgfbr2, Tgfbr3, Tgfbr3l, Thbs1, Timp3, Tmem100, Trim28,
Trip10, Twist1, Wnt10a, Wnt11, Wnt16, Wnt2, Wnt3a, Wnt4, Wnt5a, Wnt7b, Wt1, Zeb2, Zfp36l1, Zfp64, Zic2, Zic3
